# gastrulation

Organism: Macaca mulatta
Source: Gene Ontology annotations
Aspect: biological process
Evidence codes: IEA electronic annotation

A complex and coordinated series of cellular movements that occurs at the end of cleavage during embryonic development of most animals. The details of gastrulation vary from species to species, but usually result in the formation of the three primary germ layers, ectoderm, mesoderm and endoderm.

Genes annotated directly: involved in, IEA (5):
ZIC3, SMAD2, MESP1, LMBRD1, NR4A3

Further genes annotated to more specific terms (63):
- DUSP1 (dual specificity phosphatase 1)
- SIX2 (SIX homeobox 2)
- DUSP4 (dual specificity phosphatase 4)
- ITGA4 (integrin subunit alpha 4)
- NPHP3 (nephrocystin 3)
- TBXT (T-box transcription factor T)
- BRD3 (bromodomain containing 3)
- MMP2 (matrix metallopeptidase 2)
- HMGA2 (high mobility group AT-hook 2)
- COL11A1 (collagen type XI alpha 1 chain)
- CRB2 (crumbs cell polarity complex component 2)
- KDM6B (lysine demethylase 6B)
- ITGB4 (integrin subunit beta 4)
- MMP9 (matrix metallopeptidase 9)
- ITGB3 (integrin subunit beta 3)
- HOXA11 (homeobox A11)
- INHBA (inhibin subunit beta A)
- SOX17 (SRY-box transcription factor 17)
- MMP15 (matrix metallopeptidase 15)
- MMP14 (matrix metallopeptidase 14)
- COL12A1 (collagen type XII alpha 1 chain)
- MSGN1 (mesogenin 1)
- CDC73 (cell division cycle 73)
- ITGA2 (integrin subunit alpha 2)
- SETD2 (SET domain containing 2, histone lysine methyltransferase)
- COL8A1 (collagen type VIII alpha 1 chain)
- FOXC1 (forkhead box C1)
- LAMB1 (laminin subunit beta 1)
- TAF10 (TATA-box binding protein associated factor 10)
- LHX1 (LIM homeobox 1)
- MMP8 (matrix metallopeptidase 8)
- LAMA3 (laminin subunit alpha 3)
- CTR9 (CTR9 homolog, Paf1/RNA polymerase II complex component)
- MEGF8 (multiple EGF like domains 8)
- TASOR (transcription activation suppressor)
- ITGA8 (integrin subunit alpha 8)
- DUSP2 (dual specificity phosphatase 2)
- PAF1 (PAF1 homolog, Paf1/RNA polymerase II complex component)
- ITGA5 (integrin subunit alpha 5)
- SNAI1 (snail family transcriptional repressor 1)
- ITGB1 (integrin subunit beta 1)
- TBX19 (T-box transcription factor 19)
- ITGB2 (integrin subunit beta 2)
- LAMB3 (laminin subunit beta 3)
- EOMES (eomesodermin)
- LEO1 (RNA polymerase-associated protein LEO1)
- PRICKLE1 (prickle planar cell polarity protein 1)
- MESP2 (mesoderm posterior bHLH transcription factor 2)
- COL4A2 (collagen type IV alpha 2 chain)
- BMP4 (bone morphogenetic protein 4)
- AHDC1 (AT-hook DNA binding motif containing 1)
- FN1 (fibronectin 1)
- ITGAV (integrin subunit alpha V)
- ATOH8 (atonal bHLH transcription factor 8)
- RTF1 (RTF1 homolog, Paf1/RNA polymerase II complex component)
- DUSP5 (dual specificity phosphatase 5)
- MIXL1 (Mix paired-like homeobox)
- VTN (vitronectin)
- ITGA7 (integrin subunit alpha 7)
- COL6A1 (collagen type VI alpha 1 chain)
- ITGB5 (integrin subunit beta 5)
- ITGA3 (integrin subunit alpha 3)
- NODAL (nodal growth differentiation factor)

Identifier: GO:0007369
Parent terms: is a embryonic morphogenesis
Child terms with annotated genes: gastrulation with mouth forming second (5); formation of primary germ layer (59); cell migration involved in gastrulation (2); convergent extension involved in gastrulation (1); mesodermal to mesenchymal transition involved in gastrulation (1)
